# intracellularly cyclic nucleotide-activated monoatomic cation channel activity

Organism: Rattus norvegicus
Source: Gene Ontology annotations
Aspect: molecular function
Evidence codes: IDA direct assay; IEA electronic annotation; ISO sequence orthology; TAS traceable author statement

Enables the transmembrane transfer of a monoatomic cation by a channel that opens when intracellular cyclic nucleotide has been bound by the channel complex or one of its constituent parts.

Genes annotated directly (7):
- Cngb1 (cyclic nucleotide gated channel subunit beta 1): enables, TAS PMID:10377344; IEA
- Cngb3 (cyclic nucleotide gated channel subunit beta 3): enables, IEA
- Cnga1 (cyclic nucleotide gated channel subunit alpha 1): enables, TAS PMID:11834291; IEA
- Pex5l (peroxisomal biogenesis factor 5-like): enables, IDA PMID:19555650
- Cnga3 (cyclic nucleotide gated channel subunit alpha 3): enables, IEA; ISO
- Cnga2 (cyclic nucleotide gated channel subunit alpha 2): enables, IEA
- Cnga4 (cyclic nucleotide gated channel subunit alpha 4): enables, IDA PMID:7522325; IEA

Further genes annotated to more specific terms (4):
Aqp1, Hcn1, Hcn2, Hcn4

Identifier: GO:0005221
Synonyms: intracellular cyclic nucleotide activated monoatomic cation channel activity; intracellular cyclic nucleotide-activated monoatomic cation channel activity
Parent terms: is a intracellularly ligand-gated monoatomic ion channel activity; is a cyclic nucleotide-activated monoatomic ion channel activity; is a ligand-gated monoatomic cation channel activity
Child terms with annotated genes: intracellularly cAMP-activated cation channel activity (9); intracellularly cGMP-activated cation channel activity (7)
